Organism: Homo sapiens
Source: Harmonizome dataset DGIdb Drug Targets 2026
Set type: drug
Association: protein-drug associations by data aggregation and curation
Measurement: association by data aggregation

Genes (8):
SLCO1A2, ADRB1, ADRA2B, ABCB1, ADRA2A, ADRA2C, ADRB2, KCNH2

Gene list: CELIPROLOL
Link: https://dgidb.org/results?searchType=drug&searchTerms=CELIPROLOL
